OLIG2 (oligodendrocyte transcription factor 2)
Homo sapiens, DoRothEA, low-confidence levels D and E

Confidence scale: A (highest, curated) to E (lowest, predicted from motifs or co-expression)

Confidence E, positive mode of regulation (873):
PPP1R2C, WDR59, STAB1, DPYSL5, SEPTIN3, KBTBD11, FMR1, IQGAP2, BABAM2, TBC1D24, RANGAP1, GOLGB1, MUCL3, REN, CFAP70, OGG1, POMP, SUGP1, TIGD3, HTR5A, MLF1, SIKE1, HOMER3, ECM1, GAS2L1,
TJP2, OLFM3, ELAVL3, MIEF1, HSP90AB1, CLEC9A, TLR3, CCDC187, KCNJ4, ATP2A3, CDC14A, THTPA, MCCC1, CNTNAP4, NUP214, TFAP4, PPARGC1B, SRRD, CUL4B, CCND2, TMEM53, CR2, LGALS9B, SPG11, DDX4,
DGAT2L6, TACC1, PTPRF, VRK2, SPEG, TTC21B, SLC24A5, MANSC1, UPF2, MRPL19, LENG8, TNR, ABCG5, CNBD2, TADA2A, STEAP2, PFKFB1, SLAIN1, VAX2, NEUROD1, HGD, OR6B3, ARFGAP3, DHX38, SCRT1,
POLG, GABARAP, PTPRJ, SEZ6, INA, GGACT, GABRG2, PTPN7, SHROOM2, RPH3AL, NSUN6, MEFV, ABLIM1, COQ5, RIN1, SP100, IGF1, SYNPR, TRPC4AP, OLIG1, CLK4, DNAJB8, KRTAP9-3, HMGB4, LY86,
MDH1B, MRPL37, OVCH2, BCAS1, OR4S1, ZIC3, IL18RAP, AFG2B, RNF212B, ADAM32, PFKFB4, ZNF189, IDE, SPTY2D1, FGFR3, ARHGAP42, FAM193B, FXYD2, CCL26, MELK, PLA2G4F, TMEM132D, CMTM6, E2F7, PLA2G6,
NCDN, COA5, NPIPB5, TMEM216, LGALS9, MS4A15, PNPLA5, ACTL6B, PARP14, SNCB, KPRP, VSTM2A, NCOA4, INIP, RSPO1, LIMD2, ATXN3L, ARF3, ZIC4, HTR2C, DMD, AASDHPPT, OCM2, INMT, BLNK,
FMNL2, PMP2, AP3D1, EML5, LRRC14, ACAD11, DPEP1, DCP2, GSDME, GNG2, SLITRK1, EMB, FBLN5, OCM, SLC6A13, HPS4, JUP, PCNX4, UGT1A5, GNG13, TRMT1L, MAPT, IFT57, TAF7L, UBE2O,
SRL, OR8G1, SULT1A3, SLC6A8, PPP2R1A, MCTS1, RPH3A, DNAAF9, MPDZ, SFTPA2, DSG1, ACACA, MROH9, TMEM131, SIGIRR, SLC22A6, ZNF736, ADAT3, ZIC5, ZKSCAN7, MLC1, KLF17, NTRK3, DHX37, GUCA2A,
NADSYN1, MRPL9, SLC36A1, PLPPR1, CFAP300, WDR27, NPIPB3, TAGLN3, TLK1, CELF3, TCEANC, ATP1A1, NKX2-2, KRTAP9-1, MRM1, SCNN1D, OR5V1, LMO4, ATP8A1, RXRG, PTMS, DEF8, SIGLECL1, ASCL1, CDC42BPA,
PFKFB3, KDM7A, KIR2DS3, BCL2L2, NLRP4, ELN, C18orf54, NAV2, ANKRD36, NDUFS1, NXPH1, TBC1D3L, FBF1, RASGRP2, ACCSL, CRTC1, MNAT1, THPO, SND1, PRRT3, OR2Z1, CRADD, POLN, KIF5A, VDAC2,
FABP7, SLC4A8, KIR2DS4, PIAS1, ZNF280C, NRXN3, GABRA1, ZNF106, LPCAT3, KLHL29, CREBL2, GPR68, KCNJ10, DTNA, IKZF1, GRM3, TCERG1L, TCIRG1, TNN, ANKRD17, SYNDIG1L, PAQR6, FAP, NRSN2, CRB3,
H1-8, CHD7, EPHX4, MCMDC2, MIR9-1HG, ARL8A, TRAPPC6B, REC114, CCDC102B, OTC, KRT86, STATH, CA10, ITGA7, MRFAP1L1, AACS, FTHL17, AKR1C3, URGCP, FCRL6, FBXL16, LGALS9C, DDI2, LGALS7, NPAS3,
HAS1, SERPINA1, PACRG, MARCHF11, IP6K2, CHD1, ZFP36L1, PIEZO2, SAMTOR, KRTAP12-3, JAKMIP3, TRAPPC6A, OPALIN, TIAL1, MYH15, EMILIN1, FRMPD2, MMP7, LYST, SLC25A30, LHX2, ATP6V0D1, SPINT3, CARD14, TOP2B,
C1orf52, C5orf47, HNF4G, STMN2, MAPK10, PLA1A, TBC1D2, PLA2G4B, HIPK2, C1QL3, GARIN5B, FBXL19, MFN1, ORC3, NSD2, PAQR7, KIAA0319, UBA5, NGB, ZFAND2A, PARP10, CD3G, GZMK, APOL5, WFDC10B,
PALM2AKAP2, MTTP, CFAP69, BLOC1S3, GTF2F1, MSRB3, UBE3B, SPIN2A, ZNF827, PLEKHA7, PCLO, FAM110A, SH3KBP1, DYDC2, GAD2, BRWD1, WNT4, TRIM2, PIEZO1, TGIF2-RAB5IF, ADGRB3, ATP2B2, RASA4B, RASSF4, CELF5,
DGKD, FAM229B, RAPGEF4, TMPRSS2, RGS7, SCN5A, MBP, POU3F4, ZNF43, CMTM7, IFT38, CEP170, SYCP1, SARS2, TBC1D1, MED15, TCF12, NLRC4, CACNG3, TREX2, SIGLEC15, ABCG8, MID1, TMEM121B, HSPA8,
CCDC150, ADCY5, CAST, CDH2, SLFNL1, LEMD3, CSF1, PLS3, RPS6KC1, USP34, KRTAP9-7, SERPINB11, FAM149A, DGKK, ELMO2, FGF2, ANKHD1, SGTA, TRMT10A, USP40, GABRG1, FAM162A, SHISA5, RBM24, SAPCD2,
BNIP3L, TBX15, KIF21B, HPCAL4, UNCX, TRPV6, NUP93, KCNE5, SORBS2, ZNF260, SLC1A2, ANKMY1, SYTL4, TMEM266, IGSF21, PRR14L, AQP4, VWCE, CAMKV, CACNG7, GFOD1, MRAS, CACNA1G, SP110, CLLU1,
KIFC1, HOXA9, ERMN, PKP2, SFI1, ATP1B1, STAM, PRL, GCSAML, SETDB2, SST, TRPC3, TMEM109, PCDHGC3, MPPED1, ASIC1, MTA1, CMKLR1, PITPNM2, FBXO4, C6orf47, KIF17, ARPP21, CD84, SEMA3D,
ZNF235, LAIR1, CC2D1B, KDM4E, ZMYND8, USP3, PLP1, CXorf51B, MFF, GJB6, SETD7, ALS2CL, CCK, MMP23B, OTUD1, FGD4, RDH13, NEUROD6, CDK5R2, TSHZ2, TNNI1, ELF4, TBC1D5, TECPR2, CCDC112,
XIAP, ANKAR, MRLN, RPS6KA2, ASCL4, ICA1L, ST8SIA3, UNC5D, RSL1D1, ZYG11B, PLEKHH1, LRRC17, BEND7, GRAMD2A, CRH, HIRA, URGCP-MRPS24, MCU, NDST1, IL17F, ZDHHC22, LSP1, ABI1, TMEM43, SPIN4,
TIMMDC1, CSMD3, P4HA3, TBC1D3F, MDS2, MAP1LC3C, PCSK2, MAPK6, TAL2, NR2E1, PLEKHB2, RGS21, RAB9A, DYM, LCP1, TMEM151B, EIF4G3, SNAP25, LRCH3, STAR, RGPD4, DAD1, CERKL, ZNF486, PPFIBP2,
PPT1, FREY1, TOX2, OR10H4, ST7, PSME4, CCDC140, PLPPR5, ROBO2, SMARCD2, CRAT, SCN11A, FABP6, MOG, BFAR, CD6, HK3, ZNF165, IFI6, GRIN1, SIPA1, CYP2D7, SDR9C7, IKZF4, TRIM51,
CRKL, GASK1B, SPOCD1, MEF2A, ALKBH8, RBBP5, IL22, ZBTB20, NTF4, BRD9, WDPCP, ACTL7B, TIGD5, MICAL1, TUNAR, TMC6, NBEA, PHKA1, UTP15, TMEM260, PTPA, DHRS2, KRTAP9-4, EPB41, KCNG4,
ECE1, ZNF575, ULK3, CCDC91, RASAL3, ADAD1, ZBTB6, SERPINB10, MOBP, PRR23D1, NFRKB, RFX7, C12orf56, PRDM6, RPL3L, SPHK2, ERGIC1, RNF220, SOWAHA, POLR2J3, PHACTR3, TIMM29, DPRX, RFX1, AMER2,
GLI4, NUP50, APRG1, STX6, KCNQ2, SLC32A1, KLK6, FREM1, YLPM1, ACSM1, TRIM21, APOA5, VSTM2B, BMAL1, MAP2, CFAP92, FYN, CSN3, ABCA5, SLC45A4, PLAU, OR5J2, RAB41, CHMP3, ABCA1,
KLHL2, CINP, AXIN2, TM4SF19, FRG2C, NLN, MBNL2, ETNPPL, UNC50, AKR1D1, FANK1, STK31, YTHDC1, ERI3, C22orf39, ZNF692, CYB561A3, CRTAM, SCAPER, RSPO4, KRT28, CA9, NLRC5, CHRNB4, ARHGAP36,
LGI4, FCGBP, GPRC5C, FRMPD4, CACNA1E, MBNL3, DUSP9, RRN3, FGF11, ZNF208, ZNF227, SERTAD4, PACS1, GRM4, ZNF275, MBNL1, EXPH5, HELZ, DEFB107B, TMEM235, FMN2, UBAC2, VPS52, CDYL, CYP2D6,
OR8D1, HADHB, EIF4ENIF1, FUT9, GABARAPL1, PACRGL, GAS7, PKM, NREP, GABRA5, PCDHB1, LPO, PALMD, COL21A1, PTH, RTBDN, SYNE2, ARID4B, ARSB, ARHGEF1, GPX5, C2orf80, SCAMP4, ZAN, KDM2B,
NEBL, SEPTIN4, TPSG1, RABGGTB, FRMD5, MT3, CUL1, MICOS13, RPS18, DEFB135, MTUS1, CRACD, MMD2, STMN4, SLC12A8, ITGB1BP2, TP53I11, HPCA, CARMIL3, OPTC, MS4A4A, BCAN, LYPD5, HCST, DDX20,
ZNF547, C7orf33, ALAS2, ATP23, TRIM23, TSBP1, CALML3, SHC4, ATF7IP, COL6A5, KCNC1, SLC17A6, TRAF3IP3, AHRR, DYDC1, ADGRL3, PDE4C, CDK2AP1, CNPY1, TRIM31, RALGPS1, MYO18B, NCAN, OR8H1, C19orf47,
PILRA, CNDP1, ADCY3, BTNL8, ESR2, ZNF678, GFAP, SUN3, RPTN, FAM163B, KRTAP9-2, VSNL1, ALDH1A2, VSTM2L, ANKRD13B, SLC23A1, FSTL5, KRTAP10-3, EMILIN3, FASTKD2, NFATC2IP, DAB1, IQCF3, DDR1, RESP18,
ADGRB2, LRRC74A, VSIG8, KALRN, CGB8, DMRT1, PTPRA, DMKN, NTSR2, FAM227B, PDYN, IRF4, TGIF2, MEI1, DGLUCY, TMEM45A, MIX23, OR7A10, EFCAB6, TRIP13, MYL7, TG, LRRN4, ZNF536, FYRD1,
GRB14, SUMF2, KATNBL1, TRAPPC13, SLC26A7, OLFML2A, RGS4, CTBP1, NEFL, SOX12, TTYH1, ARHGEF25, FGF12, FEZF2, ZDHHC7, CSRNP3, RNF112, BOC, HSPA4L, RASA4, RADX, PAGE3, SAMSN1, CPLX2, ATP13A4,
LGR5, GPR6, FZD4, PDPN, NCALD, OR56A5, FOXG1, FHL5, IL24, GBA2, FES, TEX30, SIK3, CLEC2A, C15orf62, GPR19, EIF3D, PLCB3, TMEM182, MC3R, PCGF5, ATP6V1B2, GJB1
